Organism: Homo sapiens
Source: Harmonizome dataset GlyGen Glycosylated Proteins
Set type: glycan
Association: protein-ligand (chemical) associations curated from protein association studies
Measurement: association by literature curation

Genes (13):
VWF, PSAP, IGHG4, IGHG1, F3, CGB3, PLAT, BACE1, CGA, ITGA5, IGHG3, IGHG2, ITGB1

Gene set: G12398HZ
Link: https://glygen.org/glycan/G12398HZ
